Organism: Homo sapiens
Source: TFLink, small- and large-scale evidence (part 3 of 4)

Targets, continued:
MTMR12, MTMR14, MTMR2, MTMR4, MTMR7, MTMR9, MTNAP1, MTO1, MTOR, MTPAP, MTPN, MTR, MTRES1, MTREX, MTRF1, MTRF1L, MTRFR, MTRR, MTSS1, MTSS2, MTTP, MTURN, MTUS1, MTX1, MTX2,
MTX3, MUC1, MUL1, MUS81, MUTYH, MVB12A, MVB12B, MVD, MVK, MVP, MXD1, MXD3, MXD4, MXI1, MXRA7, MYADM, MYADML2, MYB, MYBBP1A, MYBL1, MYBL2, MYBPC1, MYBPC2, MYBPHL, MYC,
MYCBP2, MYCN, MYD88, MYDGF, MYEOV, MYG1, MYH10, MYH7, MYH9, MYL11, MYL12A, MYL12B, MYL4, MYL6, MYL6B, MYLIP, MYLK3, MYLK4, MYNN, MYO10, MYO15A, MYO15B, MYO18A, MYO18B, MYO19,
MYO1A, MYO1D, MYO1F, MYO1H, MYO5B, MYO5C, MYO6, MYO7A, MYO9A, MYO9B, MYOM3, MYORG, MYPOP, MYRF, MYSM1, MZF1, MZT2A, MZT2B, N4BP1, N4BP2, N4BP2L1, NAA15, NAA16, NAA20, NAA25,
NAA30, NAA35, NAA38, NAA40, NAA50, NAA60, NAA80, NAAA, NAALADL1, NAALADL2, NAB1, NAB2, NABP1, NABP2, NACA, NACC1, NACC2, NADK, NADK2, NADSYN1, NAE1, NAF1, NAGA, NAGK, NAGLU,
NAGPA, NAGS, NAIF1, NALF1, NAMPT, NANOS1, NANOS3, NANP, NANS, NAP1L1, NAP1L4, NAPA, NAPB, NAPEPLD, NAPG, NAPRT, NARF, NARS1, NARS2, NASP, NAT10, NAT14, NAT8, NAT9, NATD1,
NAXD, NAXE, NBAS, NBEA, NBEAL1, NBEAL2, NBL1, NBN, NBPF1, NBR1, NCAPD2, NCAPG, NCAPG2, NCAPH, NCAPH2, NCBP1, NCBP2, NCBP2AS2, NCBP3, NCDN, NCK1, NCK2, NCKAP1, NCKAP5L, NCKIPSD,
NCLN, NCMAP, NCOA1, NCOA2, NCOA3, NCOA4, NCOA5, NCOA6, NCOA7, NCOR1, NCOR2, NCR1, NCR3LG1, NCSTN, NDC80, NDE1, NDEL1, NDFIP1, NDOR1, NDRG1, NDRG2, NDRG3, NDST1, NDST2, NDUFA10,
NDUFA11, NDUFA12, NDUFA13, NDUFA2, NDUFA6, NDUFA7, NDUFA8, NDUFA9, NDUFAB1, NDUFAF1, NDUFAF2, NDUFAF3, NDUFAF4, NDUFAF5, NDUFAF6, NDUFAF7, NDUFAF8, NDUFB1, NDUFB10, NDUFB2, NDUFB3, NDUFB5, NDUFB6, NDUFB7, NDUFB9,
NDUFC1, NDUFC2, NDUFC2-KCTD14, NDUFS1, NDUFS2, NDUFS3, NDUFS4, NDUFS5, NDUFS6, NDUFS7, NDUFS8, NDUFV1, NDUFV2, NDUFV3, NECAB3, NECAP1, NECAP2, NECTIN1, NECTIN2, NECTIN3, NEDD1, NEDD4, NEDD4L, NEDD8, NEDD8-MDP1,
NEDD9, NEGR1, NEIL2, NEIL3, NEK1, NEK11, NEK3, NEK4, NEK5, NEK7, NEK8, NEK9, NELFA, NELFB, NELFCD, NELFE, NEMF, NEMP1, NEMP2, NENF, NEO1, NES, NET1, NEU1, NEU3,
NEU4, NEURL2, NEURL3, NEURL4, NEXN, NF1, NF2, NFAT5, NFATC2, NFATC3, NFE2, NFE2L1, NFE2L2, NFE2L3, NFIA, NFIB, NFIC, NFIL3, NFIX, NFKB1, NFKB2, NFKBIA, NFKBIB, NFKBID, NFKBIE,
NFKBIL1, NFKBIZ, NFRKB, NFS1, NFU1, NFX1, NFXL1, NFYA, NFYB, NFYC, NGDN, NGEF, NGLY1, NGRN, NHEJ1, NHERF1, NHERF2, NHLRC1, NHLRC2, NHLRC3, NHLRC4, NHP2, NHSL1, NHSL3, NIBAN1,
NIBAN2, NICN1, NICOL1, NID1, NID2, NIF3L1, NIFK, NINJ1, NINL, NIP7, NIPA1, NIPA2, NIPAL2, NIPBL, NIPSNAP2, NIPSNAP3A, NISCH, NIT1, NIT2, NKAIN4, NKAP, NKAPD1, NKD1, NKD2, NKIRAS1,
NKIRAS2, NKRF, NKTR, NKX2-1, NKX2-5, NKX3-1, NLE1, NLGN1, NLGN2, NLK, NLN, NLRP1, NLRP14, NLRX1, NMB, NMD3, NME1, NME2, NME3, NME4, NME6, NME9, NMI, NMNAT1, NMNAT3,
NMRAL1, NMRK1, NMS, NMT1, NMT2, NMUR1, NNMT, NOA1, NOAZFP, NOB1, NOC2L, NOC3L, NOC4L, NOCT, NOD1, NOG, NOL10, NOL11, NOL4L, NOL6, NOL7, NOL8, NOL9, NOLC1, NOM1,
NOMO3, NOP10, NOP14, NOP16, NOP2, NOP53, NOP56, NOP58, NOP9, NOPCHAP1, NOS1AP, NOS2, NOS3, NOSIP, NOSTRIN, NOTCH1, NOTUM, NOVA1, NOX5, NOXA1, NOXO1, NPAS2, NPAS3, NPAT, NPB,
NPC1, NPC1L1, NPDC1, NPEPPS, NPHP1, NPHP3, NPIPB2, NPIPB8, NPL, NPLOC4, NPM1, NPM3, NPRL2, NPRL3, NPTN, NPTXR, NPW, NQO1, NQO2, NR0B2, NR1D1, NR1D2, NR1H2, NR1H3, NR2C1,
NR2C2, NR2C2AP, NR2F1, NR2F2, NR2F6, NR3C1, NR3C2, NR4A1, NR4A2, NR4A3, NR5A1, NR6A1, NRARP, NRAS, NRBF2, NRBP1, NRBP2, NRDC, NRF1, NRG4, NRIP1, NRIP3, NRL, NRN1, NRSN2,
NRTN, NRXN2, NSA2, NSD2, NSD3, NSDHL, NSFL1C, NSL1, NSMAF, NSMCE1, NSMCE2, NSMCE3, NSMCE4A, NSMF, NSRP1, NSUN2, NSUN3, NSUN4, NSUN5, NSUN6, NT5C, NT5C2, NT5C3A, NT5C3B, NT5DC1,
NT5DC2, NT5DC3, NT5DC4, NT5E, NT5M, NTAN1, NTAQ1, NTHL1, NTMT1, NTN3, NTN4, NTPCR, NTRK1, NUB1, NUBP1, NUBP2, NUBPL, NUCB1, NUCB2, NUCLEOLIN, NUDC, NUDCD1, NUDCD2, NUDCD3, NUDT1,
NUDT15, NUDT16, NUDT16L1, NUDT17, NUDT18, NUDT19, NUDT21, NUDT22, NUDT3, NUDT4, NUDT4B, NUDT5, NUDT6, NUDT7, NUDT8, NUDT9, NUF2, NUFIP1, NUFIP2, NUMB, NUP107, NUP133, NUP153, NUP155, NUP160,
NUP188, NUP205, NUP210, NUP214, NUP35, NUP37, NUP42, NUP43, NUP50, NUP54, NUP58, NUP62, NUP62CL, NUP85, NUP88, NUP93, NUP98, NUPR1, NUS1, NUSAP1, NUTF2, NUTM1, NVL, NXF1, NXN,
NXPE3, NXPH3, NXPH4, NXT1, NXT2, NYAP1, OAF, OARD1, OAS3, OASL, OAT, OAZ1, OAZ2, OAZ3, OBI1, OBSCN-AS1, OBSL1, OCEL1, OCIAD1, OCLN, ODAD1, ODAD3, ODAD4, ODC1, ODF2,
ODF2L, ODR4, OFCC1, OFD1, OGA, OGDH, OGFOD1, OGFOD2, OGFOD3, OGFR, OGG1, OGT, OIP5, OLA1, OLR1, OMG, ONECUT1, ONECUT2, OOSP4B, OPA1, OPLAH, OPN3, OPRL1, OPTN, OR2AT4,
OR2S2, OR51B5, OR7G1, OR9G4, ORAI1, ORAI3, ORC1, ORC2, ORC3, ORC4, ORC5, ORC6, ORM1, ORM2, ORMDL1, ORMDL2, ORMDL3, OSBP2, OSBPL11, OSBPL3, OSBPL5, OSBPL6, OSBPL7, OSBPL8, OSBPL9,
OSCAR, OSCP1, OSER1, OSGEP, OSGEPL1, OSGIN1, OSGIN2, OSM, OSMR, OSR1, OSR2, OST4, OSTF1, OSTM1, OTOA, OTUB1, OTUD1, OTUD3, OTUD4, OTUD5, OTUD6B, OTUD7B, OTULIN, OTULINL, OTX1,
OVCA2, OXA1L, OXLD1, OXNAD1, OXR1, OXSM, OXSR1, P2RX1, P2RX4, P2RX6, P2RY8, P3H1, P3H3, P3H4, P4HA1, P4HA2, P4HA3, P4HB, P4HTM, PA2G4, PAAF1, PAAT, PABIR1, PABIR3, PABPC1,
PABPC1L, PABPC4, PABPN1, PACC1, PACS1, PACS2, PACSIN2, PACSIN3, PAF1, PAFAH1B1, PAFAH1B2, PAFAH1B3, PAFAH2, PAGR1, PAICS, PAIP1, PAK1, PAK1IP1, PAK2, PAK4, PALB2, PALLD, PALM, PALM3, PALMD,
PALS1, PALS2, PAM, PAM16, PAN2, PAN3, PANK1, PANK2, PANK3, PANK4, PANO1, PANX1, PANX2, PAOX, PAPOLA, PAPOLG, PAPPA2, PAPSS1, PAPSS2, PAQR3, PAQR4, PAQR8, PAQR9, PARD3, PARD6A,
PARD6B, PARG, PARK7, PARL, PARN, PARP1, PARP16, PARP2, PARP3, PARP4, PARP6, PARP8, PARP9, PARPBP, PARS2, PASD1, PASK, PATJ, PATL1, PATL2, PATZ1, PAWR, PAXBP1, PAXIP1, PAXX,
PBOV1, PBRM1, PBX1, PBX2, PBX3, PC, PCBD1, PCBD2, PCBP1, PCBP2, PCBP4, PCCA, PCCB, PCDH12, PCDH9, PCDHA8, PCDHGA8, PCED1B, PCF11, PCGF1, PCGF2, PCGF3, PCGF5, PCGF6, PCID2,
PCIF1, PCK1, PCK2, PCLAF, PCLO, PCM1, PCMT1, PCMTD1, PCMTD2, PCNA, PCNP, PCNT, PCNX1, PCNX3, PCNX4, PCOLCE, PCSK1N, PCSK4, PCSK5, PCSK6, PCSK7, PCSK9, PCTP, PCYOX1, PCYOX1L,
PCYT1A, PCYT1B, PCYT2, PDAP1, PDCD10, PDCD11, PDCD2, PDCD2L, PDCD4, PDCD5, PDCD6, PDCD6IP, PDCD7, PDCL, PDCL3, PDE11A, PDE12, PDE1B, PDE3A, PDE3B, PDE4A, PDE4B, PDE4C, PDE6D, PDE7A,
PDE8A, PDE9A, PDF, PDGFB, PDGFC, PDGFRA, PDGFRB, PDHA1, PDHB, PDHX, PDIA2, PDIA3, PDIA4, PDIA5, PDIA6, PDIK1L, PDK1, PDK2, PDK3, PDK4, PDLIM1, PDLIM2, PDLIM3, PDLIM5, PDLIM7,
PDP1, PDP2, PDPK1, PDRG1, PDS5A, PDS5B, PDSS1, PDSS2, PDXDC1, PDXK, PDXP, PDZD8, PDZRN3, PEA15, PEAK1, PEAK3, PEBP1, PEBP4, PECAM1, PECR, PEDS1, PEDS1-UBE2V1, PEF1, PEG10, PEG3,
PELI1, PELP1, PEMT, PEPD, PER1, PER2, PER3, PERCC1, PERM1, PERP, PET100, PET117, PEX1, PEX10, PEX11A, PEX11B, PEX12, PEX13, PEX14, PEX16, PEX19, PEX2, PEX26, PEX3, PEX39,
PEX5, PEX5L, PEX6, PEX7, PFDN1, PFDN2, PFDN4, PFDN6, PFKFB1, PFKFB2, PFKFB3, PFKFB4, PFKL, PFKM, PFN1, PFN2, PFN4, PGAM1, PGAM5, PGAP2, PGAP4, PGAP6, PGBD1, PGBD2, PGBD3,
PGBD4, PGBD5, PGC, PGD, PGF, PGGHG, PGGT1B, PGK1, PGLS, PGM1, PGM2, PGM2L1, PGM3, PGP, PGPEP1, PGRMC1, PGRMC2, PGS1, PHACTR2, PHACTR4, PHAF1, PHAX, PHB1, PHB2, PHC3,
PHETA1, PHF1, PHF10, PHF12, PHF13, PHF14, PHF19, PHF20, PHF20L1, PHF21A, PHF23, PHF3, PHF5A, PHF6, PHF7, PHF8, PHGDH, PHIP, PHKA1, PHKA2, PHKB, PHKG2, PHLDA1, PHLDA2, PHLDA3,
PHLDB1, PHLDB2, PHLDB3, PHLPP1, PHOSPHO2, PHPT1, PHRF1, PHTF1, PHTF2, PHYH, PHYHD1, PHYHIP, PHYHIPL, PHYKPL, PI16, PI3, PI4K2A, PI4K2B, PI4KA, PI4KB, PIAS1, PIAS2, PIAS3, PIAS4, PIBF1,
PICALM, PIDD1, PIERCE1, PIERCE2, PIEZO1, PIF1, PIGA, PIGB, PIGC, PIGF, PIGG, PIGH, PIGK, PIGL, PIGM, PIGN, PIGO, PIGP, PIGQ, PIGS, PIGT, PIGU, PIGV, PIGW, PIGX,
PIGY, PIGZ, PIH1D1, PIH1D2, PIK3AP1, PIK3C2A, PIK3C2B, PIK3C3, PIK3CA, PIK3CB, PIK3R1, PIK3R2, PIK3R3, PIK3R4, PIKFYVE, PIM1, PIM2, PIM3, PIMREG, PIN1, PIN4, PINK1, PINLYP, PINX1, PIP4K2A,
PIP4K2B, PIP4K2C, PIP4P1, PIP4P2, PIP5K1A, PIP5K1B, PIP5K1C, PIP5KL1, PIPOX, PISD, PITHD1, PITPNA, PITPNM1, PITPNM2, PITRM1, PITX1, PITX3, PIWIL2, PJA2, PJVK, PKD1, PKD1L2, PKD2, PKDCC, PKIB,
PKIG, PKLR, PKM, PKMYT1, PKN1, PKN2, PKN3, PKNOX1, PKNOX2, PKP2, PKP3, PKP4, PLA2G12A, PLA2G15, PLA2G4B, PLA2G4C, PLA2G4F, PLA2G6, PLAAT5, PLAG1, PLAGL2, PLAU, PLAUR, PLB1, PLBD2,
PLCB2, PLCB3, PLCD3, PLCG1, PLCG2, PLCH1, PLCL1, PLCXD1, PLCXD2, PLD1, PLD2, PLD3, PLD6, PLEC, PLEKHA1, PLEKHA2, PLEKHA3, PLEKHA4, PLEKHA5, PLEKHA7, PLEKHA8, PLEKHB2, PLEKHF2, PLEKHG2, PLEKHG3,
PLEKHG4, PLEKHG6, PLEKHG7, PLEKHH1, PLEKHH2, PLEKHH3, PLEKHM1, PLEKHM2, PLEKHM3, PLEKHN1, PLEKHO2, PLGRKT, PLIN2, PLIN3, PLIN5, PLK1, PLK2, PLK3, PLK4, PLLP, PLOD1, PLOD2, PLOD3, PLPBP, PLPP1,
PLPP3, PLPP5, PLPP6, PLPPR1, PLPPR2, PLPPR3, PLRG1, PLS1, PLS3, PLSCR1, PLSCR2, PLTP, PLVAP, PLXDC1, PLXNA2, PLXNA3, PLXNB1, PLXNB2, PLXND1, PM20D2, PMEL, PMEPA1, PMF1, PML, PMM1,
PMPCA, PMPCB, PMS1, PMS2, PMVK, PNCK, PNKD, PNKP, PNMA1, PNMA2, PNMT, PNN, PNO1, PNP, PNPLA1, PNPLA2, PNPLA3, PNPLA4, PNPLA6, PNPLA7, PNPLA8, PNPT1, PNRC1, PNRC2, POC1A,
POC1B, POC5, PODXL2, POFUT1, POFUT2, POFUT3, POFUT4, POGK, POGLUT1, POGLUT2, POGLUT3, POGZ, POLA1, POLA2, POLB, POLD1, POLD2, POLD3, POLD4, POLDIP2, POLDIP3, POLE, POLE2, POLE3, POLE4,
POLG, POLG2, POLH, POLI, POLK, POLL, POLM, POLN, POLQ, POLR1A, POLR1B, POLR1C, POLR1D, POLR1E, POLR1F, POLR1G, POLR1H, POLR2A, POLR2B, POLR2C, POLR2D, POLR2E, POLR2G, POLR2H, POLR2I,
POLR2K, POLR2L, POLR2M, POLR3B, POLR3C, POLR3D, POLR3E, POLR3F, POLR3G, POLR3GL, POLR3H, POLR3K, POM121, POM121C, POMGNT1, POMK, POMP, POMT1, POMT2, PON2, POP1, POP4, POP5, POP7, POR,
PORCN, POT1, POU2AF1, POU2F1, POU2F2, POU2F3, POU3F1, POU3F2, POU5F1, POU6F1, PPA1, PPA2, PPAN, PPARA, PPARD, PPARG, PPARGC1B, PPAT, PPBP, PPCDC, PPCS, PPDPF, PPFIA1, PPFIA3, PPFIA4,
PPHLN1, PPIA, PPIB, PPID, PPIE, PPIF, PPIG, PPIH, PPIL2, PPIL3, PPIL4, PPIL6, PPIP5K2, PPL, PPM1A, PPM1B, PPM1D, PPM1E, PPM1F, PPM1G, PPM1H, PPM1L, PPOX, PPP1CA, PPP1CB,
PPP1CC, PPP1R10, PPP1R12A, PPP1R12B, PPP1R12C, PPP1R13B, PPP1R13L, PPP1R14A, PPP1R14B, PPP1R15A, PPP1R15B, PPP1R16A, PPP1R16B, PPP1R18, PPP1R2, PPP1R21, PPP1R26, PPP1R27, PPP1R35, PPP1R36, PPP1R3B, PPP1R3C, PPP1R3D, PPP1R3E, PPP1R3G,
PPP1R42, PPP1R8, PPP1R9A, PPP1R9B, PPP2CA, PPP2R1A, PPP2R1B, PPP2R2A, PPP2R2D, PPP2R3B, PPP2R3C, PPP2R5A, PPP2R5B, PPP2R5C, PPP2R5D, PPP2R5E, PPP3CB, PPP3CC, PPP3R1, PPP4C, PPP4R1, PPP4R2, PPP4R3A, PPP4R3B, PPP4R4,
PPP5D1P, PPP6C, PPP6R1, PPP6R2, PPP6R3, PPT1, PPT2, PPTC7, PPWD1, PQBP1, PRADC1, PRAF2, PRAG1, PRAM1, PRAME, PRAP1, PRC1, PRCC, PRCP, PRDM10, PRDM11, PRDM15, PRDM4, PRDX1, PRDX2,
PRDX3, PRDX4, PRDX5, PRDX6, PREB, PRELID1, PRELID2, PRELID3A, PREP, PREPL, PRG2, PRH1, PRICKLE2, PRICKLE3, PRICKLE4, PRIM1, PRIM2, PRIMA1, PRIMPOL, PRKAA1, PRKAA2, PRKAB1, PRKAB2, PRKACA, PRKACB,
PRKAG1, PRKAR1A, PRKAR2A, PRKAR2B, PRKCA, PRKCE, PRKCG, PRKCH, PRKCI, PRKCQ, PRKCSH, PRKCZ, PRKD1, PRKD2, PRKD3, PRKDC, PRKN, PRKRA, PRKRIP1, PRL, PRLR, PRM2, PRMT1, PRMT2, PRMT2IP,
PRMT3, PRMT5, PRMT6, PRMT7, PRMT9, PRNP, PROC, PROCA1, PRODH2, PROKR1, PRORP, PROS1, PROSER1, PROSER2, PROSER3, PROX1, PROZ, PRP4K, PRPF18, PRPF19, PRPF3, PRPF31, PRPF38A, PRPF38B, PRPF39,
PRPF4, PRPF40A, PRPF40B, PRPF6, PRPF8, PRPS1, PRPS2, PRPSAP1, PRPSAP2, PRR11, PRR12, PRR13, PRR14, PRR14L, PRR15, PRR3, PRR35, PRR4, PRR5, PRR5-ARHGAP8, PRR7, PRRC1, PRRC2A, PRRC2B, PRRC2C,
PRRG1, PRRG2, PRRT1, PRRT2, PRSS16, PRSS22, PRSS23, PRSS27, PRSS57, PRTG, PRUNE1, PRXL2A, PRXL2B, PRXL2C, PSAP, PSAPL1, PSAT1, PSCA, PSD, PSD3, PSD4, PSEN1, PSIP1, PSKH1, PSMA1,
PSMA2, PSMA3, PSMA4, PSMA5, PSMA6, PSMA7, PSMB1, PSMB3, PSMB4, PSMB5, PSMB6, PSMB7, PSMB8, PSMC1, PSMC2, PSMC3, PSMC3IP, PSMC4, PSMC5, PSMC6, PSMD1, PSMD11, PSMD12, PSMD13, PSMD14,
PSMD2, PSMD3, PSMD4, PSMD5, PSMD6, PSMD7, PSMD8, PSMD9, PSME1, PSME2, PSME3, PSME3IP1, PSME4, PSMF1, PSMG1, PSMG2, PSMG3, PSMG4, PSPC1, PSPH, PSRC1, PSTK, PSTPIP1, PSTPIP2, PTAR1,
PTBP1, PTBP2, PTBP3, PTCD1, PTCD2, PTCD3, PTCH1, PTCH2, PTCHD4, PTDSS1, PTDSS2, PTEN, PTER, PTGDR2, PTGER1, PTGER3, PTGER4, PTGES2, PTGES3, PTGES3L, PTGFRN, PTGR1, PTGR2, PTGR3, PTGS2,
PTK2, PTK2B, PTK6, PTK7, PTMA, PTMS, PTOV1, PTP4A1, PTP4A2, PTP4A3, PTPA, PTPDC1, PTPMT1, PTPN1, PTPN11, PTPN12, PTPN13, PTPN18, PTPN2, PTPN20, PTPN21, PTPN23, PTPN3, PTPN4, PTPN6,
PTPN7, PTPN9, PTPRA, PTPRF, PTPRG, PTPRH, PTPRJ, PTPRK, PTPRN2, PTPRS, PTPRU, PTRH1, PTRH2, PTRHD1, PTS, PTTG1, PTTG1IP, PTX3, PUDP, PUM1, PUM2, PUM3, PURA, PURB, PURG,
PUS1, PUS10, PUS3, PUS7, PUS7L, PUSL1, PVALEF, PVR, PWP1, PWWP2A, PWWP2B, PWWP3A, PXDC1, PXK, PXMP2, PXN, PXT1, PYCR1, PYCR2, PYCR3, PYDC2, PYGB, PYGL, PYGM, PYGO2,
PYM1, PYROXD1, PYROXD2, PYURF, PYY, QARS1, QDPR, QKI, QPCTL, QPRT, QRFP, QRICH1, QRSL1, QSER1, QSOX1, QSOX2, QTGAL, QTMAN, QTRT1, QTRT2, R3HCC1, R3HCC1L, R3HDM1, R3HDM2, R3HDM4,
R3HDML, RAB10, RAB11A, RAB11B, RAB11FIP1, RAB11FIP2, RAB11FIP3, RAB11FIP4, RAB11FIP5, RAB12, RAB13, RAB14, RAB17, RAB18, RAB1A, RAB1B, RAB20, RAB21, RAB22A, RAB23, RAB24, RAB26, RAB28, RAB29, RAB2A,
RAB2B, RAB30, RAB32, RAB33B, RAB34, RAB35, RAB37, RAB3A, RAB3D, RAB3GAP1, RAB3GAP2, RAB3IL1, RAB3IP, RAB40B, RAB40C, RAB42, RAB43, RAB4A, RAB4B, RAB5A, RAB5B, RAB5C, RAB5IF, RAB6A, RAB7A,
RAB7B, RAB8A, RAB8B, RAB9A, RABAC1, RABEP1, RABEP2, RABEPK, RABGAP1, RABGAP1L, RABGEF1, RABGGTA, RABGGTB, RABIF, RABL2A, RABL2B, RABL6, RAC1, RACGAP1, RACK1, RAD1, RAD17, RAD18, RAD21, RAD21L1,
RAD23A, RAD23B, RAD51, RAD51AP2, RAD51C, RAD52, RAD54B, RAD54L, RAD9A, RAD9B, RADIL, RAE1, RAF1, RAG1, RAI1, RAI14, RALA, RALB, RALBP1, RALGAPA1, RALGAPA2, RALGAPB, RALGDS, RALGPS2, RALY,
RAN, RANBP1, RANBP10, RANBP2, RANBP3, RANBP6, RANBP9, RANGAP1, RANGRF, RAP1B, RAP1GAP, RAP1GDS1, RAP2A, RAP2B, RAP2C, RAPGEF1, RAPGEF2, RAPGEF3, RAPGEF5, RAPGEF6, RAPH1, RARA, RARB, RARRES1, RARRES2,
RARS1, RARS2, RASA1, RASA2, RASAL1, RASAL2, RASD1, RASGEF1C, RASGRF2, RASGRP2, RASGRP3, RASIP1, RASL10B, RASL11A, RASL11B, RASSF10, RASSF2, RASSF3, RASSF4, RASSF5, RASSF7, RASSF8, RAVER1, RAVER2, RB1,
RBAK, RBAK-RBAKDN, RBBP4, RBBP5, RBBP6, RBBP7, RBBP8, RBBP9, RBCK1, RBFA, RBFOX2, RBIS, RBKS, RBL1, RBM10, RBM12, RBM12B, RBM14, RBM15, RBM15B, RBM17, RBM18, RBM19, RBM22, RBM23,
RBM24, RBM25, RBM26, RBM27, RBM28, RBM3, RBM33, RBM34, RBM38, RBM39, RBM4, RBM42, RBM43, RBM45, RBM47, RBM48, RBM4B, RBM5, RBM6, RBM7, RBM8A, RBMS1, RBMX, RBMX2, RBMXL1,
RBP4, RBP5, RBPJ, RBPMS, RBSN, RBX1, RC3H1, RC3H2, RCAN1, RCBTB1, RCBTB2, RCC1, RCC1L, RCC2, RCCD1, RCE1, RCHY1, RCL1, RCN2, RCOR1, RCOR2, RCOR3, RCSD1, RDH10, RDH11,
RDH14, RDX, RECQL, RECQL4, RECQL5, REDIC1, REEP2, REEP3, REEP4, REEP5, REEP6, REL, RELA, RELCH, RELL1, RELL2, RELN, RELT, REN, RENBP, REP15, REPIN1, REPS1, RER1, RERE,
RESF1, REST, RETREG2, RETSAT, REV1, REV3L, REX1BD, REXO1, REXO2, REXO4, REXO5, RFC1, RFC2, RFC3, RFC4, RFC5, RFESD, RFFL, RFK, RFLNA, RFNG, RFPL4B, RFT1, RFWD3, RFX1,
RFX2, RFX3, RFX4, RFX5, RFX7, RFXANK, RGCC, RGL1, RGL2, RGL3, RGMB, RGN, RGP1, RGR, RGS10, RGS12, RGS14, RGS18, RGS19, RGS2, RGS20, RGS5, RGS9, RGS9BP, RGSL1,
RHAG, RHBDD1, RHBDD2, RHBDD3, RHBDF1, RHBDL1, RHBG, RHCE, RHD, RHEB, RHEBL1, RHNO1, RHOA, RHOB, RHOBTB1, RHOBTB3, RHOC, RHOF, RHOG, RHOQ, RHOT1, RHOT2, RHPN1, RHPN2, RIBC1,
RIC1, RIC8A, RIC8B, RICTOR, RIDA, RIF1, RIGI, RILP, RILPL1, RIMKLB, RIMOC1, RIMS2, RIMS3, RIN2, RIN3, RING1, RINL, RINT1, RIOK1, RIOK2, RIOK3, RIOX1, RIOX2, RIPK1, RIPK2,
RIPK4, RIPOR1, RIPOR3, RIT1, RITA1, RLF, RLIG1, RLIM, RLN3, RMC1, RMDN1, RMDN2, RMDN3, RMI1, RMND1, RMND5A, RMND5B, RMP64, RNASE2, RNASE4, RNASE8, RNASEH1, RNASEH2A, RNASEH2B, RNASEH2C,
RNASEK, RNASEK-C17orf49, RNASET2, RND1, RND2, RNF10, RNF103, RNF11, RNF111, RNF113A, RNF114, RNF115, RNF121, RNF122, RNF123, RNF126, RNF128, RNF13, RNF130, RNF138, RNF139, RNF141, RNF144B, RNF145, RNF146,
RNF149, RNF151, RNF152, RNF157, RNF166, RNF167, RNF168, RNF169, RNF170, RNF180, RNF181, RNF182, RNF185, RNF187, RNF19A, RNF19B, RNF2, RNF20, RNF207, RNF208, RNF212, RNF213, RNF214, RNF215, RNF216,
RNF217, RNF220, RNF224, RNF225, RNF24, RNF25, RNF26, RNF31, RNF32, RNF34, RNF38, RNF39, RNF4, RNF40, RNF41, RNF43, RNF44, RNF5, RNF6, RNF7, RNF8, RNFT1, RNFT2, RNGTT, RNH1,
RNMT, RNPEP, RNPEPL1, RNPS1, RO60, ROBO1, ROBO4, ROCK1, ROCK2, ROGDI, ROM1, ROMO1, ROPN1L, RORA, RORC, RP9, RPA1, RPA2, RPA3, RPAIN, RPAP1, RPAP2, RPAP3, RPE, RPF1,
RPF2, RPGRIP1, RPGRIP1L, RPH3AL, RPIA, RPL10, RPL10A, RPL11, RPL12, RPL13, RPL13A, RPL14, RPL15, RPL17, RPL17-C18orf32, RPL18, RPL18A, RPL19, RPL21, RPL22, RPL22L1, RPL23, RPL23A, RPL24, RPL26,
RPL26L1, RPL27, RPL27A, RPL28, RPL29, RPL3, RPL30, RPL31, RPL32, RPL34, RPL35, RPL35A, RPL36, RPL36A, RPL36A-HNRNPH2, RPL36AL, RPL37, RPL37A, RPL38, RPL39, RPL39L, RPL3L, RPL4, RPL41, RPL5,
RPL6, RPL7, RPL7A, RPL7L1, RPL8, RPL9, RPLP0, RPLP1, RPLP2, RPN1, RPN2, RPP14, RPP21, RPP25L, RPP38, RPP40, RPRD1A, RPRD1B, RPRD2, RPRM, RPS10, RPS10-NUDT3, RPS11, RPS12, RPS13,
RPS14, RPS15, RPS15A, RPS16, RPS17, RPS18, RPS19, RPS19BP1, RPS2, RPS20, RPS21, RPS23, RPS24, RPS25, RPS26, RPS27, RPS27A, RPS27L, RPS28, RPS29, RPS3, RPS3A, RPS4X, RPS5, RPS6,
RPS6KA1, RPS6KA2, RPS6KA4, RPS6KA5, RPS6KB1, RPS6KB2, RPS6KC1, RPS6KL1, RPS7, RPS8, RPS9, RPSA, RPTOR, RPUSD1, RPUSD2, RPUSD3, RPUSD4, RRAGA, RRAGB, RRAGC, RRAS, RRAS2, RRBP1, RREB1, RRM1,
RRM2, RRM2B, RRN3, RRP1, RRP12, RRP15, RRP1B, RRP36, RRP7A, RRP8, RRP9, RRS1, RSAD1, RSAD2, RSBN1, RSBN1L, RSF1, RSL1D1, RSL24D1, RSPH3, RSPO1, RSPRY1, RSRC1, RSRC2, RSRP1,
RSU1, RTBDN, RTCA, RTEL1, RTEL1-TNFRSF6B, RTF1, RTF2, RTKN, RTKN2, RTL10, RTL8A, RTL8C, RTN2, RTN3, RTN4, RTN4IP1, RTN4R, RTN4RL1, RTRAF, RTTN, RUBCN, RUFY1, RUFY2, RUFY3, RUNDC1,
RUNDC3A, RUNX1, RUNX1T1, RUNX3, RUSC1, RUSC2, RUSF1, RUVBL1, RUVBL2, RWDD1, RWDD2A, RWDD2B, RWDD3, RWDD4, RXFP1, RXFP4, RXRA, RXRB, RYBP, RYK, S100A1, S100A11, S100A13, S100A16, S100A9,
S100P, S100PBP, S100Z, S1PR2, SAAL1, SAC3D1, SACK1A, SACK1D, SACK1E, SACK1F, SACK1G, SACK1H, SACM1L, SACS, SAE1, SAFB, SAFB2, SALL1, SALL2, SALL4, SAMD10, SAMD11, SAMD12, SAMD13, SAMD14,
SAMD4A, SAMD4B, SAMD5, SAMD8, SAMHD1, SAMM50, SAMSN1, SAMTOR, SANBR, SAP130, SAP18, SAP30, SAP30BP, SAP30L, SAPCD2, SAR1A, SAR1B, SARAF, SARDH, SARNP, SARS1, SARS2, SART1, SART3, SASS6,
SAT1, SAT2, SATB2, SAV1, SAXO1, SAXO2, SAXO5, SAXO6, SAYSD1, SBDS, SBF1, SBF2, SBK1, SBNO1, SBNO2, SC5D, SCAF1, SCAF11, SCAF4, SCAF8, SCAI, SCAMP1, SCAMP2, SCAMP3, SCAMP4,
SCAMP5, SCAND3, SCAP, SCAPER, SCARA3, SCARB1, SCCPDH, SCD, SCFD1, SCFD2, SCG5, SCLT1, SCLY, SCMH1, SCML1, SCML2, SCN1B, SCN4A, SCN4B, SCN8A, SCN9A, SCNM1, SCNN1D, SCO1, SCO2,
SCP2, SCRIB, SCRN1, SCRN2, SCRN3, SCRT1, SCYL1, SCYL2, SCYL3, SDAD1, SDC1, SDC2, SDC4, SDCBP, SDCCAG8, SDE2, SDF2, SDF2L1, SDF4, SDHA, SDHAF1, SDHAF2, SDHAF3, SDHAF4, SDHB,
SDHC, SDHD, SDK1, SDR39U1, SDR42E2, SDSL, SEC11A, SEC13, SEC14L1, SEC14L4, SEC14L5, SEC16A, SEC22A, SEC22B, SEC22C, SEC23A, SEC23B, SEC23IP, SEC24A, SEC24B, SEC24C, SEC24D, SEC31A, SEC61A2, SEC61B,
SEC62, SEC63, SECISBP2, SECISBP2L, SECTM1, SEH1L, SEL1L, SEL1L3, SELENBP1, SELENOF, SELENOH, SELENOI, SELENOK, SELENOO, SELENOP, SELENOS, SELENOT, SELENOW, SEM1, SEMA3B, SEMA3F, SEMA3G, SEMA4B, SEMA4C, SEMA4D,
SEMA4F, SEMA4G, SEMA6C, SEMA7A, SENP1, SENP2, SENP3, SENP3-EIF4A1, SENP5, SENP6, SENP7, SENP8, SEPHS1, SEPSECS, SEPTIN1, SEPTIN10, SEPTIN11, SEPTIN2, SEPTIN5, SEPTIN7, SEPTIN8, SEPTIN9, SERAC1, SERBP1, SERF2,
SERGEF, SERINC1, SERINC3, SERINC4, SERINC5, SERP1, SERPINA1, SERPINA10, SERPINA11, SERPINA4, SERPINA5, SERPINA6, SERPINA7, SERPINB1, SERPINB6, SERPINB8, SERPINB9, SERPINC1, SERPIND1, SERPINE1, SERPINF1, SERPINF2, SERPINH1, SERPINI1, SERTAD1,
SERTAD2, SERTAD3, SESN1, SESN2, SESTD1, SET, SETBP1, SETD1A, SETD1B, SETD2, SETD3, SETD4, SETD5, SETD6, SETD7, SETD9, SETDB1, SETDB2, SETMAR, SETX, SEZ6L2, SF1, SF3A1, SF3A2, SF3A3,
SF3B1, SF3B2, SF3B3, SF3B4, SF3B5, SF3B6, SFMBT1, SFPQ, SFR1, SFRP5, SFSWAP, SFT2D1, SFT2D2, SFT2D3, SFTA2, SFTPD, SFXN1, SFXN2, SFXN4, SFXN5, SGCE, SGIP1, SGK1, SGK2, SGK3,
SGMS1, SGO1, SGO2, SGPL1, SGPP1, SGSH, SGSM2, SGSM3, SGTA, SGTB, SH2B1, SH2B2, SH2B3, SH2D2A, SH2D4A, SH2D6, SH2D7, SH3BGR, SH3BGRL2, SH3BGRL3, SH3BP1, SH3BP2, SH3BP4, SH3BP5L, SH3D19,
SH3GL1, SH3GLB1, SH3GLB2, SH3KBP1, SH3PXD2A, SH3PXD2B, SH3RF1, SH3RF2, SH3TC1, SH3YL1, SHANK2, SHARPIN, SHB, SHBG, SHC1, SHC2, SHC3, SHC4, SHCBP1, SHF, SHFL, SHH, SHISA7, SHKBP1, SHLD1,
SHLD2, SHLD3, SHMT1, SHMT2, SHOC2, SHPK, SHPRH, SHQ1, SHROOM1, SHROOM2, SHTN1, SIAE, SIAH1, SIAH2, SIDT2, SIGLECL1, SIGMAR1, SIK2, SIK3, SIKE1, SIL1, SIN3A, SIN3B, SINHCAF, SIPA1,
SIPA1L1, SIPA1L3, SIRAL1, SIRAL2, SIRPA, SIRPB2, SIRPG, SIRT1, SIRT2, SIRT3, SIRT4, SIRT5, SIRT6, SIRT7, SIT1, SIVA1, SIX4, SIX5, SKA1, SKA2, SKA3, SKAP2, SKI, SKIC2, SKIC3,
SKIC8, SKIDA1, SKIL, SKP1, SKP2, SLA2, SLAIN1, SLAIN2, SLBP, SLC10A3, SLC10A4, SLC10A7, SLC11A2, SLC12A2, SLC12A4, SLC12A5, SLC12A6, SLC12A7, SLC12A8, SLC12A9, SLC13A3, SLC13A4, SLC13A5, SLC14A1, SLC15A2,
SLC15A4, SLC16A1, SLC16A10, SLC16A12, SLC16A13, SLC16A3, SLC16A5, SLC16A6, SLC16A7, SLC16A9, SLC17A2, SLC17A5, SLC17A7, SLC17A9, SLC18B1, SLC19A2, SLC1A4, SLC1A5, SLC20A1, SLC20A2, SLC22A11, SLC22A13, SLC22A17, SLC22A23, SLC22A3,
SLC22A31, SLC22A4, SLC22A5, SLC23A1, SLC24A1, SLC25A1, SLC25A10, SLC25A12, SLC25A13, SLC25A14, SLC25A15, SLC25A16, SLC25A17, SLC25A18, SLC25A19, SLC25A20, SLC25A21, SLC25A22, SLC25A23, SLC25A25, SLC25A28, SLC25A29, SLC25A3, SLC25A30, SLC25A32,
SLC25A33, SLC25A35, SLC25A36, SLC25A37, SLC25A38, SLC25A39, SLC25A4, SLC25A40, SLC25A42, SLC25A43, SLC25A45, SLC25A46, SLC25A5, SLC25A51, SLC25A53, SLC25A6, SLC26A1, SLC26A10P, SLC26A2, SLC26A6, SLC26A7, SLC27A1, SLC27A3, SLC27A4, SLC27A5

Transcription factor: CEBPD (CCAAT enhancer binding protein delta)
